maleic acid
Homo sapiens, DSigDB

Evidence: text mining of abstracts

Genes named with it (3):
- HTR4 (5-hydroxytryptamine receptor 4): PMID 20164207, 20138904, 23975037, 21445531, 19995940, 24563531
- TNF (tumor necrosis factor): PMID 21287783, 20460767, 20234089, 19894027, 19894027
- UGT1A10 (UDP glucuronosyltransferase family 1 member A10): PMID 22031623, 22031623, 22031623, 22382330, 22382330, 22382330
